Organism: Drosophila melanogaster
Source: FlyBase phenotype annotations (phenotypic class, or the anatomical structure affected)

Genes whose perturbation gives this phenotype (3):
- ap (apterous): ap<KO2> (absent) PMID:37804590; ap<KO1> (absent) PMID:37804590
- N (Notch): N<spl-1> PMID:812766
- sc (scute): sc<M6> PMID:14704182; sc<8>; sc<3>

Further genes annotated to more specific terms (7):
- ac (achaete)
- CtBP (C-terminal Binding Protein)
- dally (division abnormally delayed)
- feo (fascetto)
- Hrb27C (Heterogeneous nuclear ribonucleoprotein at 27C)
- mirr (mirror)
- pad (poils au dos)

Phenotype: supraalar bristle
A large, macrochaeta of the scutum located immediately posterior to the intrascutal suture (FBbt:00004602). There are two pairs of these, anterior and posterior.
Identifier: FBbt:00004303
Synonyms: supraalar seta
Parent terms: is a macrochaeta; is a adult thoracic mechanosensory chaeta; is a bristle of mesothoracic tergum; part of scutum
Child terms with annotated genes: anterior supraalar bristle (4); posterior supraalar bristle (9)
